Relations of Homo sapiens FAM43B in MSigDB transcription factor motif sets, through Pathway Commons

FAM43B has its expression controlled by REL; RELA; TFDP1.